Organism: Homo sapiens
Source: Enrichr library Rummagene signatures
Set type: gene sets mined from supplementary tables of open-access papers
Resource: https://rummagene.com/

Labelled down (45):
ATF1 CDX2 E2F1 E2F4 E2F6 E4F1 EPAS1 ETS1 ETV4 FLI1 FOXC2 FOXF1 FOXJ3 FOXM1 FOXO1 FOXO3 HEY2 HMGA1 HSF1 IRF1 IRF3 IRF4 IRF5 KLF1 KLF15
KLF4 KLF8 NR3C1 PURA RARG RUNX1 SMAD2 SP1 SP3 SP4 SPI1 SPIB SRY TBP TBX3 TBX5 TFDP1 TFDP3 WT1 ZIC2

Gene list: PMC4931446-srep29046-s12.xls-79 Genes MEME-50 Genes AMD Down Compared To Shuffled
Study: PMC4931446
